microRNA set: Cbln1
Species: Mus musculus
Database: miEAA, miRTarBase mature

microRNAs (3):
- mmu-miR-124-3p
- mmu-miR-149-5p
- mmu-miR-15a-5p
